Organism: Homo sapiens
Source: miEAA, MNDR precursor

microRNAs (137):
- hsa-mir-124-3
- hsa-mir-29b-2
- hsa-mir-450a-2
- hsa-mir-16-1
- hsa-mir-3179-1
- hsa-mir-512-2
- hsa-mir-371a
- hsa-mir-509-3
- hsa-mir-548d-1
- hsa-mir-7-3
- hsa-mir-19b-1
- hsa-mir-218-1
- hsa-mir-320b-1
- hsa-mir-9-1
- hsa-mir-664a
- hsa-mir-181a-1
- hsa-mir-9-3
- hsa-mir-526a-2
- hsa-mir-103a-2
- hsa-mir-1285-1
- hsa-let-7a-1
- hsa-mir-153-2
- hsa-mir-103b-2
- hsa-mir-1285-2
- hsa-mir-153-1
- hsa-mir-181b-1
- hsa-mir-196a-1
- hsa-mir-550a-2
- hsa-mir-138-1
- hsa-mir-129-2
- hsa-mir-941-3
- hsa-mir-128-1
- hsa-let-7a-3
- hsa-mir-941-4
- hsa-mir-3179-2
- hsa-mir-1302-6
- hsa-mir-518a-2
- hsa-mir-663a
- hsa-mir-101-2
- hsa-mir-521-1
- hsa-mir-376a-2
- hsa-mir-26a-2
- hsa-mir-26a-1
- hsa-mir-519a-1
- hsa-mir-194-1
- hsa-mir-1302-7
- hsa-mir-509-1
- hsa-mir-128-2
- hsa-mir-519a-2
- hsa-mir-30c-2
- hsa-mir-514a-1
- hsa-mir-376a-1
- hsa-mir-30c-1
- hsa-mir-103b-1
- hsa-mir-1302-3
- hsa-mir-218-2
- hsa-mir-203a
- hsa-mir-125b-1
- hsa-mir-518a-1
- hsa-mir-514a-3
- hsa-mir-378d-2
- hsa-mir-124-2
- hsa-mir-3130-2
- hsa-mir-1233-1
- hsa-mir-24-2
- hsa-mir-3130-1
- hsa-mir-135a-2
- hsa-mir-320d-1
- hsa-mir-29b-1
- hsa-mir-125b-2
- hsa-mir-515-2
- hsa-mir-550b-1
- hsa-mir-199a-1
- hsa-mir-320c-2
- hsa-mir-548d-2
- hsa-let-7f-2
- hsa-mir-9-2
- hsa-mir-550b-2
- hsa-mir-101-1
- hsa-mir-548a-3
- hsa-mir-135a-1
- hsa-mir-513a-2
- hsa-mir-521-2
- hsa-mir-378d-1
- hsa-mir-199a-2
- hsa-mir-129-1
- hsa-mir-1972-1
- hsa-mir-181a-2
- hsa-mir-514a-2
- hsa-mir-7-1
- hsa-mir-1184-1
- hsa-mir-1302-8
- hsa-mir-512-1
- hsa-mir-548a-2
- hsa-mir-526a-1
- hsa-mir-516a-2
- hsa-mir-509-2
- hsa-mir-516b-1
- hsa-mir-329-1
- hsa-mir-1302-5
- hsa-mir-450a-1
- hsa-mir-194-2
- hsa-mir-516b-2
- hsa-mir-1302-4
- hsa-mir-105-1
- hsa-mir-3179-3
- hsa-mir-941-1
- hsa-mir-451a
- hsa-mir-515-1
- hsa-mir-486-1
- hsa-mir-16-2
- hsa-mir-513a-1
- hsa-mir-151a
- hsa-mir-124-1
- hsa-mir-1302-2
- hsa-mir-181b-2
- hsa-mir-516a-1
- hsa-mir-92a-1
- hsa-mir-1233-2
- hsa-mir-320b-2
- hsa-mir-92a-2
- hsa-mir-1302-1
- hsa-mir-548a-1
- hsa-let-7f-1
- hsa-mir-550a-1
- hsa-mir-103a-1
- hsa-mir-138-2
- hsa-mir-320c-1
- hsa-mir-329-2
- hsa-mir-196a-2
- hsa-mir-7-2
- hsa-mir-320d-2
- hsa-mir-19b-2
- hsa-mir-550a-3
- hsa-mir-105-2
- hsa-let-7a-2
- hsa-mir-24-1

microRNA set: Arrhythmias Cardiac
